# ZNF28 (zinc finger protein 28)

Organism: Homo sapiens
Source: ChEA3 tissue library, lymphatic
Content: genes co-expressed with the factor in samples of this tissue

Co-expressed genes (300):
ZNF525, ZNF701, ZNF765, ZNF813, TMF1, PUS7L, TULP4, ZNF468, POLK, KPNA6, ZNF417, WDR89, PCDHGA1, LINC01347, FBXW8, GTF2IP12, LRRC37A17P, ZNF43, LRRC37A16P, LCOR, RP11-1023L17.1, RP11-646I6.3, HLA-L, GTF2IP7, SMG1P6,
ZNF626, GUSBP1, CCDC148, GPATCH2L, IQANK1, ARK2N, TET1, TTBK2, DET1, ZSCAN32, RP11-1277A3.2, MIER3, RBM4B, RBM12B, LCORL, TMEM161B, WHAMMP3, GANC, MCPH1, WASHC5, RP5-1021I20.4, RP11-10O17.1, ZNF761, STAM, ACOT11,
SPDYE5, ALG10B, ZNF605, ZNF519, TMOD3, ZNF260, DMAC2L, MEAK7, ANKRD36C, IGFL4, HERC2P4, ZC3H6, FAM168A, ZFY, TET3, PPFIA1, MTAP, ZNF345, WDR70, SPDYE1, L3MBTL1, ERCC4, KCNJ13, ZNF529, RNF32,
RPL18P10, GCC2, THUMPD3, SUGT1P2, FAM47E, STXBP4, RP11-177B4.1, NRIP1, ZNF551, LASP1NB, RNF2, PRR4, CSNK1G1, ACVR2A, PARG, TRIM17, KIF27, OBI1, CEP170, RP11-611O2.3, ORC3, CSNK2A1, CREB1, DCTN5, ZNF174,
METTL15, ZNF845, ZRANB1, EAF1, FBXO24, EFCAB11, RP11-345P4.6, USP3, LRIF1, SENP8, SLC25A51, ZNF717, ZBTB35, LRRC37A6P, ZNF141, XX-CR54.1, HMBOX1, RAB11FIP2, NCOR1, GOLM2, SMIM8, CDK12, LONP2, CTD-2311M21.2, DIAPH2,
SYT16, TAF1, ACSM3, SLC35A3, PLEKHM3, CCDC32, LRRC8B, ZMYM4, PARGP1, PRDM7, CCDC150P1, ZNF566, STXBP5, TIMM23B, LINC00680, TAB3, RPS6KB1, ZNF891, RP11-15H20.8, IPO5P1, RP11-58E21.1, ZDHHC20, RP11-252A24.2, RP11-353N4.5, GAN,
ZSCAN12, LRRC37BP1, RP11-480I12.9, CERS6, PGGT1B, RPL23AP51, BMS1, RP11-144C15.1, CSNK1A1, GUSBP2, USP10, KDM4A, RP5-1063M23.3, TAC4, ZNF383, TMEM260, ZNF550, NFAT5, IFT70B, INO80D, RP11-274B21.13, C1QTNF3-AMACR, PHLPP2, GHRL, SMG1P1,
DIS3L2, ZFAT, BANP, RP11-33B1.1, MDM2, SHISA6, ZNF154, UBE3A, RAB27B, ULK4, CTD-3105H18.18, FAM149B1, RP11-686G8.1, STK4, ZNF670-ZNF695, FDPSP7, CHD6, POLR1HASP, NBPF1, SHQ1, UBE2Q2P1, EIF4ENIF1, DIS3L, ZNF649, PARP4,
ZNF573, RP1-283E3.4, IQCC, MYOM3, CTTNBP2NL, WRN, BMS1P4, PATE4, KIAA2012, CALCB, BPIFB9P, RP1-274L7.4, ANKEF1, ZNF785, RP11-27I1.4, IFT70A, LRRC37B, PRPF18, RRN3P2, FER1L5, SLCO5A1, CH17-472G23.2, RCAN3, CDC42EP3, ARHGEF38,
TIAM2, DCP1A, GNRHR, PDPK2P, PDXDC1, TEX13C, BCLAF3, ZNF816, ZNF790, UBE2Q2P16, BEND3P1, SNUPN, ABO, FRG1HP, RIC1, C3orf38, CCDC200, CASP8AP2, LRIG2, ZNF585A, MLYCD, IQUB, TAOK1, RP11-458D21.5, RPL23AP1,
PDXDC2P, EFL1, NAPG, CROCCP3, RP11-100G15.12, WASHC2EP, RP11-83J16.3, NCBP3, STPG4, RP11-453E17.3, LRRC37A, ZNF718, API5, MRPS6P2, DUXAP9, UBE2Q2P2, RP11-504P24.3, AP000304.12, ZNF544, NAA35, RBBP4P2, TTC5, ZNF256, RPL23AP53, ROCK1,
ZNF805, RALGPS1, TMEM191C, HSPA14, CECR7, TPTE2P2, ZNF460, ANKRD20A5P, ZFP90, ZC3H12B, RRN3P3, PFN1P8, RP11-496H1.1, ALG1L2, NBPF12, DYRK2, CEP152, BMS1P2, CH17-270A2.2, GTF2H2C, ZNF518A, ZBTB32, NT5C1B, ACBD3, FGF11
